Organism: Mus musculus
Source: Rat Genome Database disease ontology annotations
Evidence codes: IAGP association of genotype and phenotype; ISO sequence orthology

Genes annotated directly (5):
- Abcc2 (ATP-binding cassette, sub-family C member 2): ISO from OMIM; ISO from ClinVar PMID:10053008; ISO from CTD PMID:16952291; 1 more | susceptibility, ISO PMID:10053008
- Abcc3 (ATP-binding cassette, sub-family C member 3): ISO PMID:14731123
- Rdx (radixin): IAGP from MouseDO
- Slco1a1 (solute carrier organic anion transporter family, member 1a1): ISO PMID:14731123
- Slco1a4 (solute carrier organic anion transporter family, member 1a4): ISO PMID:14731123

Disease: Dubin-Johnson syndrome
A bilirubin metabolic disorder that involves elevated levels of unconjugated bilirubin without elevation of liver alanine transaminase and aspartate transaminase enzymes as a result of the deficient ability of hepatocytes to secrete conjugated bilirubin into the bile.
Identifier: DOID:12308
Synonyms: ABCC2-RELATED CONDITION; ABCC2-RELATED DISORDERS; chronic idiopathic jaundice; chronic idiopathic jaundices; DJS; HBLRDJ
Parent terms: is a neonatal jaundice; is a Hereditary Hyperbilirubinemia
